Phenotype: resistance to chemicals: decreased (dretamycin)
Species: Candida albicans SC5314
Database: Candida Genome Database phenotype annotations
Parent terms: is a resistance to chemicals: decreased

Genes whose perturbation gives this phenotype (3):
- DIP5 (Dip5p): unspecified, heterozygous diploid, classical genetics PMID:24933689
- DRE2 (electron carrier): unspecified, heterozygous diploid, classical genetics PMID:24933689
- RVB2 (RuvB family ATP-dependent DNA helicase reptin): unspecified, heterozygous diploid, classical genetics PMID:24933689
